Organism: Gallus gallus
Source: Gene Ontology annotations
Aspect: biological process
Evidence codes: IEA electronic annotation; IMP mutant phenotype

Genes annotated directly (2):
- BVES (blood vessel epicardial substance): involved in, IEA
- TBX20 (T-box 20): involved in, IMP (occurs in endocardial cushion) PMID:18353304

Further genes annotated to more specific terms (5):
- CDC42 (cell division cycle 42)
- FLRT3 (fibronectin leucine rich transmembrane protein 3)
- FN1 (fibronectin 1)
- NOTCH1 (notch 1)
- PDGFRB (platelet derived growth factor receptor beta)

GO term: cell migration involved in heart development
The orderly movement of a cell from one site to another that will contribute to the progression of the heart over time, from its initial formation, to the mature organ.
Identifier: GO:0060973
Parent terms: is a cell migration; part of heart development
Child terms with annotated genes: cardiac neural crest cell migration involved in outflow tract morphogenesis (1); cell migration involved in endocardial cushion formation (1); proepicardium cell migration involved in pericardium morphogenesis (1); cell migration involved in heart formation (1); cell migration involved in coronary angiogenesis (1)
